Breast_Martin09_19genes
Homo sapiens, GeneSigDB

Table 3. Most differently expressed genes by race/ethnicity independent of the tumor ER status; Tumor stroma *At least 1.5-fold difference in expression and P 0.05 comparing African-American versus European-American patients ( = reference).

Tissue: Breast
Study organism: Human
Platform: affy_U133A
Source paper: PMID 19225562, Table3b1

Genes (19):
- SOS1 (SOS Ras/Rac guanine nucleotide exchange factor 1)
- CDC42BPA (CDC42 binding protein kinase alpha)
- PSMA2 (proteasome 20S subunit alpha 2)
- PLAGL1 (PLAG1 like zinc finger 1)
- ARF4 (ARF GTPase 4)
- SMS (spermine synthase)
- PSPH (phosphoserine phosphatase)
- CERS6 (ceramide synthase 6)
- CXCL11 (C-X-C motif chemokine ligand 11)
- PAICS (phosphoribosylaminoimidazole carboxylase and phosphoribosylaminoimidazolesuccinocarboxamide synthase)
- LAPTM4B (lysosomal protein transmembrane 4 beta)
- GGCT (gamma-glutamylcyclotransferase)
- CXCL10 (C-X-C motif chemokine ligand 10)
- AK2 (adenylate kinase 2)
- CAVIN1 (caveolae associated protein 1)
- TGFB1I1 (transforming growth factor beta 1 induced transcript 1)
- NUAK1 (NUAK family kinase 1)
- AQP1 (aquaporin 1 (Colton blood group))
- SLC38A1 (solute carrier family 38 member 1)
